PMC4534763 F6
Homo sapiens, Enrichr library PFOCR Pathways 2023

Study: PMC4534763
Set type: genes read from a pathway figure of a published paper
Resource: https://pfocr.wikipathways.org/

Genes (13):
- CDK2 (cyclin dependent kinase 2)
- CDC6 (cell division cycle 6)
- PCNA (proliferating cell nuclear antigen)
- MCM2 (minichromosome maintenance complex component 2)
- E2F4 (E2F transcription factor 4)
- ORC3 (origin recognition complex subunit 3)
- SMAD4 (SMAD family member 4)
- RAD21 (RAD21 cohesin complex component)
- BUB3 (BUB3 mitotic checkpoint protein)
- SMAD2 (SMAD family member 2)
- SMAD3 (SMAD family member 3)
- CDK7 (cyclin dependent kinase 7)
- SKP2 (S-phase kinase associated protein 2)
